intraembryonal intestine elongation
Mus musculus, Mouse Genome Informatics, Mammalian Phenotype annotations of single-gene genotypes

Identifier: MP:0013948
Parent terms: is a abnormal intestine development

Genes whose perturbation gives this phenotype (3):
- Nsun2 (NOL1/NOP2/Sun domain family member 2): Nsun2<tm1a(EUCOMM)Wtsi>/Nsun2<tm1a(EUCOMM)Wtsi>
- Psph (phosphoserine phosphatase): Psph<tm1a(EUCOMM)Hmgu>/Psph<tm1a(EUCOMM)Hmgu>
- Setd5 (SET domain containing 5): Setd5<tm1a(EUCOMM)Wtsi>/Setd5<+>
